Gene set: lobule
Species: Homo sapiens
Database: Harmonizome dataset GeneRIF Biological Term Annotations
Set type: biological term
Association: gene-biological term associations from literature-supported statements describing functions of genes
Measurement: association by literature curation

Genes (10):
GAPDH HSPA8 MAPK1 STXBP1 GFAP ALDOC PGAM1 CRYAB ENO1 CA2
